# transforming growth factor beta production

Organism: Sus scrofa
Source: Gene Ontology annotations
Aspect: biological process
Evidence codes: IEA electronic annotation

The appearance of any member of the transforming growth factor-beta family of cytokines due to biosynthesis or secretion following a cellular stimulus, resulting in an increase in its intracellular or extracellular levels. Transforming growth factor-beta family members include TGF-B1, TGF-B2, and TGF-B3.

Genes annotated directly (3):
- ITGAV (integrin subunit alpha V): involved in, IEA
- ITGB6 (integrin subunit beta 6): involved in, IEA
- LTBP1 (latent transforming growth factor beta binding protein 1): involved in, IEA

Further genes annotated to more specific terms (2):
JUN, FOSL2

Identifier: GO:0071604
Synonyms: TGF-B production; TGF-beta production; TGFb production; TGFbeta production; transforming growth factor-beta production
Parent terms: is a cytokine production
Child terms with annotated genes: transforming growth factor beta1 production (2)
